microRNA set: protein alpha-1,2-demannosylation (GO:0036508)
Species: Homo sapiens
Database: miEAA, GO Annotations indirect mature

microRNAs (2):
hsa-miR-1-3p, hsa-miR-125b-5p
